Organism: Nakaseomyces glabratus CBS 138
Source: Gene Ontology annotations
Aspect: molecular function
Evidence codes: IEA electronic annotation

Genes annotated directly: enables, IEA (7):
- CAGL0E06006g
- CAGL0F05401g
- CAGL0J09306g
- CAGL0K07392g
- CAGL0L03498g
- CAGL0M04147g
- MMT2

Further genes annotated to more specific terms (51):
cytB, VMA13, CAGL0H05489g, ATP16, CAGL0K07073g, CAGL0J01870g, ATP6, CAGL0F08987g, CAGL0E01353g, CAGL0J00627g, CAGL0L05126g, CAGL0D04048g, COX2, CAGL0M04301g, CAGL0H04191g, Cgai2, CAGL0E06204g, CAGL0I07865g, ENA1, ATP7, CAGL0M10549g, TRK1, CAGL0M11308g, CAGL0I05280g, CAGL0E05346g,
CAGL0M08250g, VMA1, CAGL0M07249g, CAGL0G07337g, CNH1, SMF3, CAGL0I01562g, ATP8, CAGL0H03938g, CAGL0E01969g, CAGL0H02255g, CAGL0E01617g, FTH1, CAGL0H07023g, CAGL0M13233g, Cgai1, COX3, COX1, CAGL0D05720g, Cgai3, CAGL0E05940g, CAGL0J00407g, FTR1, CAGL0K05577g, CAGL0K02409g,
ATP9

GO term: monoatomic cation transmembrane transporter activity
Enables the transfer of cation from one side of a membrane to the other.
Identifier: GO:0008324
Synonyms: transmembrane cation transporter activity
Parent terms: is a monoatomic ion transmembrane transporter activity
Child terms with annotated genes: monoatomic cation channel activity (8); proton transmembrane transporter activity (29); solute:monoatomic cation symporter activity (1); ATPase-coupled monoatomic cation transmembrane transporter activity (13); monoatomic cation efflux transmembrane transporter activity (2); metal ion transmembrane transporter activity (19)
